Organism: Mus musculus (genes given as human orthologs)
Source: Harmonizome dataset MPO Gene-Phenotype Associations
Set type: phenotype
Association: gene-phenotype associations from phenotyping studies of knockout mice
Measurement: association by various assays depending on phenotype

Genes (8):
TGFB2, NTF3, EFNB2, FLNA, DOCK1, HEY2, EFNA1, CXCR4

Set: thick mitral valve
an increase in the ratio of the mitral valve wall thickness to the atrioventricular septum thickness (Mammalian Phenotype Ontology, MP_0010620)
Link: http://www.informatics.jax.org/searches/Phat.cgi?id=MP:0010620
